trans-synaptic signaling by trans-synaptic complex
Canis lupus familiaris, Gene Ontology annotations

Cell-cell signaling between presynapse and postsynapse mediated by a trans-synaptic protein complex.

Identifier: GO:0099545
Parent terms: is a trans-synaptic signaling
Child terms with annotated genes: retrograde trans-synaptic signaling by trans-synaptic protein complex (3); trans-synaptic signaling by trans-synaptic complex, modulating synaptic transmission (4)
Aspect: biological process
Evidence codes: IEA electronic annotation

Genes annotated directly (2):
- IL1RAP (interleukin 1 receptor accessory protein): involved in, IEA
- IL1RAPL1 (interleukin 1 receptor accessory protein like 1): involved in, IEA

Further genes annotated to more specific terms (7):
CADM1 CBLN1 CBLN2 DAG1 EFNB3 GRID1 TENM2
